Organism: Dictyostelium discoideum
Source: Gene Ontology annotations
Aspect: molecular function
Evidence codes: IBA biological aspect of ancestor; IEA electronic annotation

Genes annotated directly (3):
- iptB (hypothetical protein): enables, IEA
- iptC-1 (hypothetical protein): enables, IEA; IBA
- iptC-2 (hypothetical protein): enables, IEA; IBA

GO term: tRNA dimethylallyltransferase activity
Catalysis of the reaction: adenosine(37) in tRNA + dimethylallyl diphosphate = N(6)-dimethylallyladenosine(37) in tRNA + diphosphate.
Identifier: GO:0052381
Synonyms: dimethylallyl-diphosphate:tRNA dimethylallyltransferase activity; tRNA N6-adenosine-37 dimethylallyltransferase activity
Parent terms: is a transferase activity, transferring alkyl or aryl (other than methyl) groups; is a catalytic activity, acting on a tRNA
